GO term: establishment of tissue polarity
Species: Drosophila melanogaster
Database: Gene Ontology annotations
Description: Coordinated organization of groups of cells in a tissue, such that they all orient to similar coordinates.
Identifier: GO:0007164
Parent terms: is a anatomical structure morphogenesis
Child terms with annotated genes: establishment of planar polarity (86)
Aspect: biological process
Evidence codes: IMP mutant phenotype

Genes annotated directly (2):
- ft (fat): involved in, IMP PMID:16735478
- pk (prickle): involved in, IMP PMID:12015986

Further genes annotated to more specific terms (84):
- fz (frizzled)
- ds (dachsous)
- SMC3 (Structural maintenance of chromosomes 3)
- sty (sprouty)
- spi (spitz)
- chas (chascon)
- flr (flare)
- Wnt4 (Wnt oncogene analog 4)
- kay (kayak)
- Egfr (Epidermal growth factor receptor)
- tsr (twinstar)
- fw (furrowed)
- shg (shotgun)
- pnt (pointed)
- aos (argos)
- app (approximated)
- stan (starry night)
- dgo (diego)
- CadN2 (Cadherin-N2)
- Shrm (Shroom)
- Cad74A (Cadherin 74A)
- par-1 (par-1)
- grh (grainy head)
- nmo (nemo)
- frtz (fritz)
- Jra (Jun-related antigen)
- Pcyt1 (Phosphocholine cytidylyltransferase 1)
- CG8320 (uncharacterized protein)
- Ras85D (Ras oncogene at 85D)
- mwh (multiple wing hairs)
- hbs (hibris)
- trol (terribly reduced optic lobes)
- cno (canoe)
- bdg (bedraggled)
- Rbsn-5 (Rabenosyn-5)
- Rok (Rho kinase)
- Tak1 (TGF-beta activated kinase 1)
- Rala (Ras-like protein A)
- btsz (bitesize)
- in (inturned)
- Rap1 (Rap1 GTPase)
- Cad88C (Cadherin 88C)
- ro (rough)
- upd1 (unpaired 1)
- kug (kugelei)
- Vang (Van Gogh)
- Rho1 (Rho1)
- scrib (scribble)
- peb (pebbled)
- jbug (jitterbug)
- ara (araucan)
- svp (seven up)
- lola (longitudinals lacking)
- spen (split ends)
- dsh (dishevelled)
- hop (hopscotch)
- LIMK1 (LIM domain kinase 1)
- Abl (Abl tyrosine kinase)
- Abi (Abelson interacting protein)
- tow (target of wingless)
- S (Star)
- ec (echinus)
- Dlish (Dachs ligand with SH3s)
- kermit (kermit)
- Rac1 (Rac1)
- Frl (Formin-like)
- Mtl (Mig-2-like)
- Patj (patj)
- mirr (mirror)
- Cdc42 (Cell division cycle 42)
- Galphao (G protein alpha subunit o)
- msk (moleskin)
- Pgcl (Pepsinogen C-like)
- CadN (Cadherin-N)
- sca (scabrous)
- sano (serrano)
- N (Notch)
- dachs (dachs)
- aop (anterior open)
- rin (rasputin)
- fj (four-jointed)
- caup (caupolican)
- ATP6AP2 (ATPase H+ transporting accessory protein 2)
- nej (nejire)
